# NCIH196

Organism: Homo sapiens
Source: Harmonizome dataset CCLE Cell Line Gene Expression Profiles
Set type: cell line
Association: gene-cell line associations by differential expression of gene across cell lines
Measurement: gene expression by microarray

Small cell lung cancer cell line. (BRENDA Tissue and Enzyme Source Ontology, BTO_0003027)

High expression (282):
FMO3, KCNMB1, ITGB1BP2, ARPC5, PCDHGA1, HEY2, CENPL, MAP1A, SRF, FGF23, PCDH10, KIF5B, ACTC1, SSX5, LOC100499489, JPH2, SLMAP, LRRC15, AKIP1, CNN1, SSX1, SFTA1P, RAB18, GORAB, CFL2,
ARPIN, AP2M1, ZMYND11, DNAJB5, OMD, RSU1, ERC1, YME1L1, HSPB3, COL14A1, LHX8, HEYL, BCL7B, AKAP5, ARHGAP21, JAZF1, ALX1, ZSWIM2, TBL2, NPR3, RBMY2FP, CHSY3, PHTF2, SH3BGR, TUBG2,
TSEN15, MSRB2, POPDC1, MOCS1, RAB23, KATNAL1, FZD1, RNF115, ACTG2, HECTD1, RMDN2, PTPN21, CTAGE1, CARMN, HACD1, TRDMT1, S100A3, SHOX2, SCML1, RASAL2, PTGDR, EGFLAM, FBLN5, HCCS, BTN2A1,
PNMA1, NEDD8, BLTP3B, C5orf34, GTF2A1, TM9SF1, CCDC102B, MYH11, RHNO1, CCDC158, TLX3, B3GLCT, FOXS1, FBXL7, GUCY1B1, ZNF503-AS1, WASHC3, CCDC77, PRPF18, INTU, SHISA4, TUBB, COPA, FOXG1, LMBRD2,
PSPC1, FGF21, OLFML1, MIR497HG, DZIP1L, DMRTA2, MAGEB1, ACTA2, PCOLCE, CRY1, TMEM60, LOC100132891, DR1, CPA3, SDSL, ACBD3, DYNC1H1, KNL1, PCDHB13, CHURC1, FERMT2, PCDHB17P, C1QTNF2, CAPSL, AKAP6,
DCP1B, IFI27, LOC643733, TMTC3, RHOA, EMILIN2, AP4S1, C6orf89, ASPM, MFSD11, SUPT16H, LOC100506725, OLFM2, CATSPERT, FMO4, ECM2, CD99, LOC100130452, PRTFDC1, NGRN, DIPK1A, ZBTB25, ASAP3, ENPP6, GNB5,
ENPEP, ATPSCKMT, LIMS2, PIP5K1A, TAGLN2, LOC100506834, DAZL, PPP1R12B, SNX4, PDLIM7, AKT3, EEA1, MFAP4, JMJD6, CCDC7, PIP4K2A, CERS6, BTBD6, ARF1, TCP11L1, PCYT1A, MSRB3, JKAMP, HEY1, COL5A3,
IFI27L2, MAGEA8, MSL3, PCDHB3, NRM, FAM229B, DNAJC13, STBD1, DSTN, ZNF438, SLX4IP, DNAL1, OLFML2B, COPZ2, ILK, RWDD3, CPLANE1, KLHL20, GTF2I, DAND5, LGMN, VAMP4, GNB4, PLPPR4, SSX3,
IL7R, GASK1B, SLC16A7, MAP3K2, HES4, RNF17, PRRX1, HSPB8, FN3KRP, LRRC39, GPR176, CSRP2, ARMCX4, RBM23, TRPC3, WFDC1, NPAS4, PKD1L1-AS1, PRRX2, EMILIN1, FKBP10, NPLOC4, FGF1, CCDC190, PRXL2C,
POPDC1-AS1, BGN, NFATC4, SEC23A, FANCB, FICD, CLCC1, NEXN, TENT4A, IL11RA, LUM, SGCB, HCFC2, ZNF385D, MR1, MYL6, AANAT, HSPB2, SETD3, LOC100506271, KCTD10, FAM110B, WAC, MASTL, FBXO4,
GPR135, ACTN1, TUBA3C, TGFB3, ANKRD45, TINF2, RFC2, IQGAP3, DNAJC30, ARL1, LMOD1, NEURL2, TLCD4, RNF11, BMP1, PALM2AKAP2, VIPAS39, UGP2, CIMIP4, ZBTB18, TTLL5, EVC2, TOR1AIP1, ASB2, TMEM267,
BRMS1L, SNTB2, DCUN1D4, SCARF2, KAZN, SEPTIN7P2, CCDC107

Low expression (288):
NUCLEOLIN, YARS2, UBE4A, AIFM3, MED12, EPHB6, SPINT3, MRPS35, RPUSD4, PAK6-AS1, LOC146513, NDUFA9, TOP1MT, LRPPRC, NOP2, ZNF784, CCDC184, NKRF, USP25, HSPA13, AXDND1, RHPN1, ZNF384, VENTXP1, SLC25A26,
ENKD1, HAGHL, RFX1, PUS3, FBRSL1, PHB2, GLCE, CRYBB3, VMA21, MAPK15, CYB5D1, CADM4, CWC15, THAP4, TUFM, GIGYF2, TMEM126B, C5AR2, BIN2, KNDC1, GATC, PHKB, ING5, MASP1, VSIG1,
CAB39, CNDP2, SERINC5, RSL1D1, TEX35, LARGE2, LINC02716, SPA17, DNAI1, C9orf50, BID, NIPAL3, C2CD5, LINC00862, CLEC4A, COX5B, HMGA1, DNAJA2, BTC, TTC12, IQSEC1, CYP4A11, GIT1, DCUN1D5, IRX4,
MZF1, RESF1, TRIP12, HOMER1, IFT140, DLL3, LOC100507054, RPL28, SHF, COPS7B, H2BC1, METTL16, LIPT1, DPH7, TMEM121B, HEPH, APOBEC2, C1QBP, IL11, PCDH11X, LENG9, TCFL5, MED17, NDUFAF7, ANTKMT,
HCRTR1, TARBP1, BKGD, ALX3, PRLR, PARP11, TMEM232, AASDHPPT, ETFRF1, TNNI3, DRC3, CEBPA, RAB11FIP5, TDRP, LMTK1, RNF44, RANBP2, NACA4P, ZMYND15, UPK3B, GOT2, SLC51A, H2AC4, AOAH, APRT,
POLR3G, SPTBN4, TBC1D22A, KATNIP, NR5A1, FGF17, ATP5MG, LINC00113, METTL9, TRPV6, ZNF473, JSRP1, GGN, CXCR3, WNT10B, CLUH, RNPEPL1, ZNF395, SPEF1, SLC22A1, DEDD2, POLR1B, ACSL1, IFT54, AFDN,
WDR43, ARHGEF16, LRRN3, NHSL1, CIAO1, KIRREL2, CHAD, MCRIP2, ALG13, ABHD1, ATG4B, C21orf91, EEF1A1, RPS11, H1-8, FASTKD2, STRAP, FOXRED1, ULK3, SLITRK1, PIGL, PKNOX1, RPL13, LRBA, EFNA5,
EFNA3, SRSF8, MAST1, TSPAN33, SHC3, MGAT3, TULP1, TBXAS1, SDHD, CHMP2B, MFSD12, NOL8, CFAP92, KCNJ13, SPOUT1, CHRNA5, SMR3A, ATP13A2, SYT7, VPS53, NOS1AP, POLR3E, PPAN, BTG3, NEURL4,
MNT, TAS2R40, TRAF7, CAPN10, GPR171, EPOP, ANKRD49, ZNF597, AEBP2, HDAC4, PASK, ICA1, FARP1, C22orf31, CREBZF, C16orf46, MMP7, AMN1, TMEM135, USP28, MAP2K7, TTC19, HOXB3, GHSR, EIF4E2,
PPP1R16A, MRM3, PPP1R26, LOC100506473, DNM1L, PACSIN1, MNMIP1, EIF2S2, GRM8, FRAT1, HAPLN1, IRF5, POU3F4, PSTK, GALNT7, DUSP28, ZNF581, RAPGEF3, CAPN9, APOL2, BIRC6, PANX2, SLCO1C1, ADPRHL1, NAA15,
EDDM3A, ZSCAN22, SLC5A9, ITGA8, STK35, CACNG8, IMMT, NDUFA10, CELSR2, PLCZ1, RAX2, ZBTB33, SNAPC4, CASTOR3P, TPPP2, TASL, SMIM11, FAM89A, SRD5A2, TSPO2, NRIP1, MCCC2, TAF4B, CASP16P, TEX10,
PGBD3, TNK1, CCDC33, GPR137B, WDR36, MREG, EED, FAM117A, CD33, CEP57, GEMIN4, RPS19, CNIH2
